# Bone Pain, CTCAE 5.0

Organism: Homo sapiens
Source: DisGeNET, all sources
Class: Finding

Score 0.1 to 0.3 (67):
- AGXT (alanine--glyoxylate aminotransferase)
- ATP7B (ATPase copper transporting beta)
- CCND1 (cyclin D1)
- CA2 (carbonic anhydrase 2)
- SCARB2 (scavenger receptor class B member 2)
- AP2S1 (adaptor related protein complex 2 subunit sigma 1)
- CLCN5 (Cl-/H+ antiporter 5)
- CLCN7 (Cl-/H+ antiporter 7)
- CTSK (cathepsin K)
- CYP19A1 (cytochrome P450 family 19 subfamily A member 1)
- CYP27B1 (cytochrome P450 family 27 subfamily B member 1)
- DMP1 (dentin matrix acidic phosphoprotein 1)
- EXT1 (exostosin glycosyltransferase 1)
- EXT2 (exostosin glycosyltransferase 2)
- FOXE1 (forkhead box E1)
- GBA1 (glucosylceramidase beta 1)
- GNAS (GNAS complex locus)
- HABP2 (hyaluronan binding protein 2)
- HPGD (15-hydroxyprostaglandin dehydrogenase)
- IDH1 (isocitrate dehydrogenase (NADP(+)) 1)
- IDH2 (isocitrate dehydrogenase (NADP(+)) 2)
- NOTCH2 (notch receptor 2)
- NPM1 (nucleophosmin 1)
- NUMA1 (nuclear mitotic apparatus protein 1)
- ENPP1 (ectonucleotide pyrophosphatase/phosphodiesterase 1)
- PHEX (phosphate regulating endopeptidase X-linked)
- SERPINF2 (serpin family F member 2)
- PML (PML nuclear body scaffold)
- PRKAR1A (protein kinase cAMP-dependent type I regulatory subunit alpha)
- PSMB8 (proteasome 20S subunit beta 8)
- PTH1R (parathyroid hormone 1 receptor)
- PTPN11 (protein tyrosine phosphatase non-receptor type 11)
- RARA (retinoic acid receptor alpha)
- SLCO2A1 (solute carrier organic anion transporter family member 2A1)
- STAT3 (signal transducer and activator of transcription 3)
- STAT5B (signal transducer and activator of transcription 5B)
- TEK (TEK receptor tyrosine kinase)
- TGFB1 (transforming growth factor beta 1)
- TRPS1 (transcriptional repressor GATA binding 1)
- TYROBP (transmembrane immune signaling adaptor TYROBP)
- VCP (valosin containing protein)
- VDR (vitamin D receptor)
- WNT1 (Wnt family member 1)
- ZBTB16 (zinc finger and BTB domain containing 16)
- FGF23 (fibroblast growth factor 23)
- TNFSF11 (TNF superfamily member 11)
- TNFRSF11A (TNF receptor superfamily member 11a)
- SQSTM1 (sequestosome 1)
- MINPP1 (multiple inositol-polyphosphate phosphatase 1)
- LPIN2 (lipin 2)
- TCIRG1 (T cell immune regulator 1, ATPase H+ transporting V0 subunit a3)
- DKK1 (dickkopf Wnt signaling pathway inhibitor 1)
- KIF1B (kinesin family member 1B)
- LEMD3 (LEM domain containing 3)
- SNX10 (sorting nexin 10)
- TREM2 (triggering receptor expressed on myeloid cells 2)
- TET2 (tet methylcytosine dioxygenase 2)
- BCOR (BCL6 corepressor)
- ZNF687 (zinc finger protein 687)
- NABP1 (nucleic acid binding protein 1)
- CDC73 (cell division cycle 73)
- TBL1XR1 (TBL1X/Y related 1)
- FIP1L1 (factor interacting with PAPOLA and CPSF1)
- WNT3A (Wnt family member 3A)
- CYP2R1 (cytochrome P450 family 2 subfamily R member 1)
- SLC34A3 (solute carrier family 34 member 3)
- IRF2BP2 (interferon regulatory factor 2 binding protein 2)

UMLS: C4554063
